# Tetratricopeptide TPR2

Organism: Homo sapiens
Source: Harmonizome dataset InterPro Predicted Protein Domain Annotations
Set type: protein domain
Association: protein-protein domain associations by sequence similarity to domain signatures
Measurement: association by computational motif search

Genes (45):
TTC34, IFT70B, TTC8, UNC45A, TTC21A, LONRF3, TTC9B, CTR9, TTC21B, TTC39B, NAA15, TTC28, LONRF1, CDC27, IFT88, ANAPC7, TTC22, TTC29, AIPL1, TMTC2, TTC9C, WDTC1, IFIT1B, TTC7B, KLC4,
TANC1, TTC16, IFIT5, P3H2, TOMM34, TTC36, TTC12, KLC1, ZMYND12, TTC23, XAB2, NOXA1, IFT70A, KLC2, DNAJC7, TMTC3, TTC31, ST13, IFIT1, PRMT9

Link: https://www.ebi.ac.uk/interpro/entry/IPR013105
